EGFR interaction with phospholipase C-gamma
Homo sapiens, Enrichr library BioPlanet 2019

Set type: genes taking part in a curated pathway
Resource: https://tripod.nih.gov/bioplanet/

Genes (38):
ADCY6, NGF, PRKCE, PRKAR1A, PLCG1, ADCY2, PLA2G4A, ADCY1, EGF, ADCY5, ITPR2, CALM1, ITPR3, ADCY3, PRKAR2A, PRKCA, PDE1C, MAPK1, GRK2, ADCY8, PRKACA, ADCY7, PRKACG, PRKAR1B, PRKCG,
CAMK4, PRKACB, PDE1B, ERBB2, ADCY9, ITPR1, ADCY4, NTRK1, PDE1A, EGFR, CREB1, PRKCD, PRKAR2B
